Organism: Drosophila melanogaster
Source: Gene Ontology annotations (part 2 of 2)
Aspect: cellular component
Evidence codes: EXP inferred from experiment; HDA high-throughput direct assay; IBA biological aspect of ancestor; IC inferred by curator; IDA direct assay; IEA electronic annotation; IMP mutant phenotype; ISM sequence model; ISS sequence or structural similarity; NAS non-traceable author statement; TAS traceable author statement

Genes annotated directly, continued:
- Or9a (Odorant receptor 9a): is active in, IBA | located in, HDA PMID:16615896; IEA
- Orai: located in, NAS PMID:16645049; NAS PMID:16751269; TAS; IEA
- Orc6: colocalizes with, IDA PMID:25355953 | located in, IDA PMID:18987337
- Orco: is active in, IDA PMID:16402857; IDA PMID:20147286; IC PMID:26416146; IBA | located in, IEA
- Ork1: is active in, IBA | located in, ISS PMID:8917578
- OSCP1: is active in, IBA | located in, IDA PMID:24939707
- Osi1: located in, ISM PMID:14573474
- Osi10a: located in, ISM PMID:14573474
- Osi11: located in, ISM PMID:14573474
- Osi12: located in, ISM PMID:14573474
- Osi13: located in, ISM PMID:14573474
- Osi14 (Osiris 14): located in, ISM PMID:14573474
- Osi15 (Osiris 15): located in, ISM PMID:14573474
- Osi16: located in, ISM PMID:14573474
- Osi17: located in, ISM PMID:14573474
- Osi18: located in, ISM PMID:14573474
- Osi19: located in, ISM PMID:14573474
- Osi2: located in, ISM PMID:14573474
- Osi20: located in, ISM PMID:14573474
- Osi21: located in, ISM PMID:14573474
- Osi22: located in, ISM PMID:14573474
- Osi23: located in, ISM PMID:14573474
- Osi3: located in, ISM PMID:14573474
- Osi4: located in, ISM PMID:14573474
- Osi5: located in, ISM PMID:14573474
- Osi6: located in, ISM PMID:14573474
- Osi7: located in, ISM PMID:14573474
- Osi8: located in, ISM PMID:14573474
- Osi9: located in, ISM PMID:14573474
- otk: is active in, IDA PMID:38474329; IBA | located in, IDA PMID:1371458; HDA PMID:19317464; IEA
- OtopLa: is active in, IDA PMID:34140480; IBA | located in, IEA
- p130CAS: colocalizes with, IBA
- pain: located in, HDA PMID:26896675
- par-6: located in, HDA PMID:26896675; IEA
- para: located in, IDA PMID:7553842; IEA
- pasi1: is active in, IBA | located in, IDA PMID:26329602
- pasi2: is active in, IBA | located in, IDA PMID:26329602
- path (pathetic): located in, IDA PMID:22574197; IDA PMID:26063572; IEA
- Patj: colocalizes with, IDA PMID:19154721 | located in, NAS PMID:11740560
- pcs: located in, IDA PMID:16987509
- Pde6: located in, EXP PMID:16232123; IDA PMID:18503409; IEA
- Pdfr: is active in, IBA | located in, IDA PMID:16242407; IEA
- PGRP-LA: located in, NAS PMID:11106397; IEA
- PGRP-LC: located in, IDA PMID:15142531; IDA PMID:18474356; IDA PMID:25139117; IDA PMID:27548432; 1 more
- PGRP-LD: located in, NAS PMID:11106397; IEA
- PGRP-LF: located in, IDA PMID:12777387; IDA PMID:17967349
- Pi4KIIalpha: is active in, IBA | located in, HDA PMID:19317464; IEA
- Piezo: is active in, IBA | located in, HDA PMID:19317464; EXP PMID:22343900; IEA
- PIP4K: is active in, IBA | located in, IDA PMID:23530222; IDA PMID:30718367; IDA PMID:31091438
- pippin: is active in, IDA PMID:33551766 | located in, IEA
- pk: is active in, IBA | located in, IDA PMID:12015986; IEA
- PK1-R: is active in, IBA | located in, EXP PMID:12177421; IDA PMID:16054112; IEA
- PK2-R1: is active in, IBA | located in, IDA PMID:12951076
- PK2-R2: is active in, IBA | located in, IDA PMID:12951076
- Pka-C1: located in, IDA PMID:7734392
- Pka-R2: located in, EXP PMID:12223401; HDA PMID:25294944; IEA
- PlexA: is active in, IBA | located in, IEA; ISM PMID:22500634
- PlexB: is active in, IBA | located in, HDA PMID:19317464; IEA
- pll: is active in, IBA | located in, IDA PMID:7635064; IDA PMID:9609827; IEA
- PMCA: is active in, IBA | located in, HDA PMID:19317464; HDA PMID:25294944; IEA
- pnut: located in, IDA PMID:18987337; IDA PMID:29079679
- polyph: located in, EXP PMID:24210616; IEA
- ppk19: is active in, IDA PMID:36319833; IBA
- ppk28: is active in, IBA | located in, EXP PMID:20364123; IEA
- PRL-1: located in, IDA PMID:23577193; IDA PMID:31404830; IEA
- Proc-R: is active in, IBA | located in, IDA PMID:12804582; IDA PMID:14555656
- pros: located in, IDA PMID:18056636; IDA PMID:9735369
- Psn: located in, IDA PMID:10662508
- ptc (patched): is active in, IBA | located in, IDA PMID:10966113; IDA PMID:8898240; TAS; IEA
- Ptp52F: located in, IDA PMID:22780963; IDA PMID:24550005
- Ptp69D: located in, HDA PMID:19317464; HDA PMID:25294944
- Ptp99A: located in, ISS PMID:1657401; ISS PMID:1657402; ISS PMID:1662390
- Ptr (Patched-related): is active in, IBA | located in, IDA PMID:26506022; IEA
- put: is active in, ISM PMID:8415726
- Pvr: is active in, IBA | located in, IDA PMID:15056618; IDA PMID:16054027; IDA PMID:17462868; IDA PMID:19646875
- pyd: is active in, IBA | located in, IDA PMID:18971929
- qvr: located in, IDA PMID:18635795; IEA
- Rab11: located in, HDA PMID:19317464
- Rab2: located in, HDA PMID:19317464
- Rab23: colocalizes with, IDA PMID:20124028 | located in, IEA
- Rab35: is active in, IBA | located in, HDA PMID:19317464
- Rab4: located in, HDA PMID:19317464
- Rab5: is active in, IBA | located in, HDA PMID:19317464
- Rab7: located in, HDA PMID:19317464
- Rab8: is active in, IBA | located in, IDA PMID:26839362; IEA
- Rac1: is active in, IBA | located in, HDA PMID:19317464; IDA PMID:21389053; IEA
- Raf: located in, TAS; ISS
- Rala: is active in, IBA | located in, IDA PMID:18552769; HDA PMID:19317464; ISS; IEA
- Rap1: is active in, IBA | located in, HDA PMID:19317464; IEA
- Ras85D: is active in, IBA | located in, IDA PMID:18503409; IDA PMID:7873789; TAS; IEA
- RasGAP1: located in, IDA PMID:10330487
- raw: is active in, IBA | located in, IDA PMID:25480915
- Rcd2: located in, IDA PMID:18798690
- rdgB (retinal degeneration B): located in, ISS PMID:1903119
- Rdl: is active in, IBA | located in, EXP PMID:24068821; EXP PMID:29174887; IEA; ISS PMID:8016117
- Ret: is active in, IBA | located in, IDA PMID:15978587; ISS PMID:11445581; ISS PMID:8199050
- Rh50: is active in, IDA PMID:34111404; IBA | located in, IEA
- rhea: is active in, IBA | located in, HDA PMID:26896675
- Rheb: is active in, IBA | located in, TAS
- rho-4: located in, IDA PMID:12169630
- Rho1: is active in, IBA | located in, HDA PMID:19317464; TAS; IEA
- Rift (Riboflavin transporter): is active in, IBA | located in, IEA; ISS
- rk: is active in, IBA | located in, IDA PMID:15703293; IEA
- robo1: located in, IDA PMID:9458045; TAS; IEA
- robo3 (roundabout 3): located in, IDA PMID:27780041; IEA
- rst: is active in, IBA | located in, IDA PMID:15955848; IDA PMID:16380111
- ru (roughoid): located in, ISS PMID:10887159
- rumpel: is active in, IDA PMID:34897385; IBA | located in, IEA
- RYa-R: is active in, IBA | located in, EXP PMID:21704020; EXP PMID:21843505; IEA
- S: is active in, IBA | located in, IDA PMID:11672524; IEA
- sand: is active in, IMP PMID:40381822; IBA
- sas: is active in, IDA PMID:37326306 | located in, NAS PMID:1339334
- sax: is active in, IBA | located in, HDA PMID:26896675; ISS PMID:8134837
- Sb: is active in, IBA | located in, ISS PMID:7685111
- SCCRO3: located in, IDA PMID:26792857; IEA
- Scgalpha: located in, NAS PMID:19899002
- Scgbeta: located in, NAS PMID:19899002; IEA
- Scgdelta: located in, NAS PMID:19899002; IEA
- scramb1: is active in, IBA | located in, IDA PMID:16606691
- scramb2: is active in, IBA | located in, IDA PMID:16606691
- sdk (sidekick): located in, NAS PMID:14623821
- Sec5: located in, IDA PMID:15728258; IDA PMID:15897260; IDA PMID:15955846
- Sec8: located in, IDA PMID:15728258; IDA PMID:15897260
- Sema1a: is active in, IBA | located in, EXP PMID:15282266; EXP PMID:8269517; IEA
- Ser: located in, IDA PMID:16643882; IDA PMID:1840519; TAS; IEA
- SerT (Serotonin transporter): is active in, IBA | located in, EXP PMID:8197200; IEA; ISS PMID:8302852
- sev: is active in, IBA | located in, IDA PMID:2682647; IDA PMID:7680109; IEA
- Sh: located in, EXP PMID:2448636; IEA
- SH3PX1: is active in, IBA | located in, IDA PMID:19942856; IDA PMID:30518551
- Shab: located in, ISS PMID:2336395; ISS PMID:2493160
- shakB: is active in, IBA | located in, IDA PMID:19084406; IEA
- Shal: located in, ISS PMID:2336395
- Shaw: located in, ISS PMID:2336395
- shg: is active in, IBA | located in, IDA (part of follicular epithelial cell; part of egg chamber; part of border follicle cell; part of egg chamber) PMID:18394891; IDA PMID:19154721; IDA PMID:7958432; IEA
- shi: is active in, IBA | located in, IDA PMID:11160392; IDA PMID:25661871
- shv (shriveled): located in, EXP PMID:27191715; IEA
- SIFaR: is active in, IBA | located in, IDA PMID:16378592; IEA
- sinu: located in, IDA PMID:19000835
- Sk1 (Sphingosine kinase 1): located in, IDA PMID:21321100
- sktl: is active in, IBA | located in, IDA PMID:20237161
- Slc25A46b: located in, IDA PMID:29604258
- slif: is active in, IBA | located in, IC PMID:14505573
- Sln: is active in, IBA | located in, ISM PMID:18838551
- slo: located in, NAS PMID:10798390; IEA
- smo: is active in, IBA | located in, IDA PMID:10966113; EXP PMID:15616566; IDA PMID:17960137; IMP PMID:19850026; 4 more
- smog: is active in, IDA PMID:35876688 | located in, IEA; ISS PMID:10908591
- Snap24: is active in, IBA | located in, HDA PMID:19317464
- sNPF-R: is active in, IBA | located in, IDA PMID:16330127
- sns: is active in, IBA | located in, IDA PMID:10859168; IDA PMID:18971929
- Sod3: located in, HDA PMID:19317464
- sog: located in, EXP PMID:20599894; IEA
- sosie: located in, IDA PMID:23213377
- spartin: is active in, IBA | located in, IDA PMID:23439121
- spdo: colocalizes with, IDA PMID:16137928 | located in, IDA PMID:12919675; IDA PMID:15901829; IDA PMID:16113648
- spg: is active in, IBA | located in, IDA PMID:21283588
- spir: located in, EXP PMID:21730168; IEA
- SPR: is active in, IBA | located in, IDA PMID:18066048; IEA
- sqh: located in, IDA PMID:21169990; HDA PMID:26896675
- Sr-CI: located in, IDA PMID:7732030
- Src42A: is active in, IBA | located in, HDA PMID:19317464; HDA PMID:24292889
- Src64B: is active in, IBA | located in, HDA PMID:19317464; HDA PMID:25294944
- Sry-alpha: located in, IDA PMID:2166703; IEA
- Ssk: is active in, IBA | located in, IDA PMID:22328496
- stan: is active in, IBA | located in, TAS; IEA
- step (steppke): is active in, IBA | located in, IDA PMID:26556630
- Stim: is active in, IBA | located in, NAS PMID:16751269; IEA
- sty (sprouty): located in, IDA PMID:9458049; IEA
- Swip-1: located in, IDA PMID:21896648
- sws: located in, IDA PMID:25574898
- Syb: is active in, IBA | located in, NAS PMID:10218158; EXP PMID:27323327; IEA
- Syn1: located in, NAS PMID:19899002
- Syn2: located in, NAS PMID:19899002
- Synd: is active in, IBA | located in, IDA PMID:23926047; IEA
- Sytalpha: is active in, IBA | located in, IDA PMID:15263020
- Syx16: located in, NAS PMID:10218158
- Syx1A: is active in, IBA | located in, NAS PMID:10218158
- Syx7: located in, NAS PMID:10218158
- tadr: is active in, IBA | located in, IDA PMID:35229720
- Tao: located in, IDA PMID:19942856
- Targ: is active in, IC PMID:34107298; IBA
- Ten-m: is active in, IBA | located in, IDA PMID:11964164; HDA PMID:25294944
- TER94: located in, HDA PMID:19317464
- tipE: is active in, IBA | located in, TAS PMID:10798390; IDA PMID:7553842
- TkR86C: is active in, IBA | located in, IDA PMID:14555656; IDA PMID:19022310; IEA
- TkR99D (Tachykinin-like receptor at 99D): is active in, IBA | located in, IDA PMID:14555656; IDA PMID:17141920; IEA
- tkv: is active in, IBA | located in, HDA PMID:25294944; IDA PMID:8044838
- Tl: is active in, IBA | located in, EXP PMID:15373972; IDA (existence overlaps embryonic development via the syncytial blastoderm; part of blastoderm; existence overlaps zygotic specification of dorsal/ventral axis; part of mesectoderm; part of stomodeum) PMID:1879347; IDA PMID:1879347; IDA PMID:19154721; 6 more
- TM9SF2: located in, IDA PMID:25139117
- TM9SF4: located in, IDA PMID:25139117
- Toll-7: is active in, IBA | located in, EXP PMID:22464169; IDA PMID:31088910; IEA
- Tollo: is active in, IDA PMID:36890234 | located in, EXP PMID:22022271; IEA
- tor: is active in, IBA | located in, IDA PMID:28087630; IDA PMID:28743001
- Tret1-1: located in, IDA PMID:20035867; EXP PMID:34032568; IEA
- Tret1-2: located in, IDA PMID:20035867; IEA
- TrissinR: is active in, IBA | located in, IDA PMID:21939639; IEA
- trp: is active in, IBA | located in, IDA PMID:7751943; IEA
- TrpA1 (Transient receptor potential cation channel A1): is active in, IDA PMID:37015924; IDA PMID:37224252; IBA | located in, EXP PMID:12815418; IEA
- trpl: is active in, IBA | located in, TAS PMID:11960680; IDA PMID:9494079; ISS PMID:1314616
- Trpml: is active in, IBA | located in, IDA PMID:24375408; IEA
- Tsf1: is active in, IBA | located in, HDA PMID:19317464
- Tsf2: is active in, IBA | located in, HDA PMID:19317464; IDA PMID:20935638; HDA PMID:25294944
- Tsp66E (Tetraspanin 66E): is active in, IBA | located in, IDA PMID:23068610
- Tsp96F: is active in, IBA | located in, HDA PMID:19317464
- tub: is active in, IBA | located in, IDA PMID:7635064; IEA
- tutl (turtle): is active in, IBA | located in, IC PMID:24174674
- twf: located in, IDA PMID:11724820
- twit: located in, IDA PMID:22467519; IEA
- TyrR: is active in, IBA | located in, IC PMID:16274665; IDA PMID:16274665; IDA PMID:23356740; IEA
- TyrRII: is active in, IBA | located in, IDA PMID:23356740; IEA
- Uba1: located in, HDA PMID:19317464
- uex: is active in, IDA PMID:33242000; IBA | located in, IDA PMID:31404830; IEA
- uzip: located in, HDA PMID:26896675
- Vang: is active in, IBA | located in, IMP PMID:14562058; TAS; IEA
- Vap33: is active in, IBA | located in, IDA PMID:18555774
- VGlut: is active in, IDA PMID:27641622
- Vha100-1: is active in, IBA | located in, HDA PMID:19317464
- Vha26: located in, HDA PMID:19317464
- Vha55: is active in, IBA | located in, HDA PMID:19317464
- Vha68-2: located in, HDA PMID:19317464
- VhaAC39-1: located in, HDA PMID:19317464
- vib: located in, IDA PMID:16684816
- vimar: located in, HDA PMID:25294944
- wdp: is active in, IBA | located in, IDA PMID:25923769; IEA
- wek: located in, EXP PMID:16782008; IEA
- wg: located in, IDA PMID:18430784
- wgn: located in, IDA PMID:12084706; IEA; ISS PMID:12084706
- wls: located in, IDA PMID:16678096; IDA PMID:18160348; IDA PMID:18193032; EXP PMID:18193037; 2 more
- wun2: is active in, IBA | located in, IDA PMID:11222152
- wus: located in, IDA PMID:17558392
- X11L: colocalizes with, IDA PMID:16380111
- yin: is active in, IBA | located in, IDA PMID:9730971
- Zdhhc8: located in, EXP PMID:30735487; IEA
- ZnT63C: located in, IDA PMID:19325039
- ZnT77C: located in, IDA PMID:24063361
- zpg: is active in, IBA | located in, IDA PMID:11973283; IDA PMID:19038051; IEA
- zyd (zydeco): is active in, IBA | located in, IDA PMID:23325253

Genes annotated directly: is active in, IBA (509):
Abl, Acer, Ack, Ack-like, Acsl, Actn, Actn3, ACXA, ACXB, ACXC, ACXD, ACXE, Alp13, Ance, Ance-2, Ance-3, Ance-4, anox, AnxB10, AnxB11, AnxB9, AQP, Arf1, Arf4, Arl4,
aru, ATP8B, axo, Axs, bdg, Bem46, bib, blot, blow, btsz, bw, C3G, C901, CAP, Cbl, CDase, Cdc50, Ced-12, CenB1A, CG10019, CG10481, CG10486, CG10505, CG10804, CG10864,
CG1090, CG11034, CG11069, CG11147, CG11425, CG11426, CG11437, CG11438, CG11898, CG12061, CG12531, CG12730, CG13229, CG13248, CG13506, CG13575, CG13698, CG13793, CG13794, CG13795, CG13796, CG13907, CG13995, CG14195, CG14196,
CG14234, CG14401, CG14855, CG14856, CG14883, CG1492, CG15211, CG15279, CG15449, CG1572, CG15861, CG16727, CG1688, CG16974, CG1698, CG17167, CG17321, CG17636, CG17646, CG17684, CG18788, CG1909, CG2121, CG2901, CG2930,
CG30103, CG30160, CG30340, CG3078, CG31121, CG31342, CG3164, CG31675, CG31689, CG31729, CG31792, CG31793, CG31904, CG32091, CG32206, CG32225, CG32301, CG32305, CG32432, CG32547, CG32638, CG3277, CG32982, CG33120, CG33181,
CG33233, CG33296, CG33298, CG33934, CG33958, CG34353, CG34357, CG34370, CG34384, CG34393, CG34396, CG3860, CG42249, CG42260, CG42269, CG42340, CG42450, CG42541, CG42594, CG42613, CG42674, CG42685, CG4301, CG43066, CG43155,
CG4324, CG44098, CG44153, CG44325, CG45002, CG45263, CG4630, CG4822, CG4829, CG4853, CG4984, CG5002, CG5404, CG5535, CG5592, CG5853, CG5916, CG5921, CG6006, CG6048, CG6125, CG6231, CG6356, CG6454, CG6462,
CG6527, CG6553, CG6707, CG6805, CG6928, CG7084, CG7166, CG7255, CG7309, CG7333, CG7342, CG7369, CG7458, CG7509, CG7536, CG7739, CG7806, CG7912, CG8028, CG8034, CG8051, CG8172, CG8389, CG8468, CG8654,
CG8850, CG8852, CG8907, CG8916, CG8925, CG9084, CG9254, CG9270, CG9444, CG9628, CG9663, CG9664, CG9702, CG9717, CG9784, CG9981, chk, ChT, CngA, CngB, cno, coro, Csk, Ctr1B, Culd,
CycY, Dap160, Dgk, Drl-2, Duox, dysc, E23, Eaat1, eater, Eglp1, Eglp2, Eglp3, Eglp4, Elk, ena, Ent1, Ent3, Epac, Eps-15, esn, Esp, fan, FER, Fim, fred,
galene, Ggt-1, GluRIB, GluRIID, GluRIIE, GlyT, GramD1B, haf, hbs, Ho, homer, ImpL2, Irk1, Irk2, Irk3, IRSp53, Itpr, jar, klg, kon, l(3)05822, Lamp1, Lapsyn, laza, lbm,
Lerp, List, Lkr, Lnk, LpR1, lqf, lqfR, LRP1, mbc, Mco1, Mco3, Mco4, Mct1, mesh, metro, MICAL-like, Mid1, Mrp4, MstProx, Mtl, Myd88, Myo95E, Nach, nAChRalpha5, nAChRalpha6,
nAChRalpha7, nAChRbeta3, NaPi-III, Nckx30C, Ndg, Nepl10, Nepl9, Nhe1, NijB, NijC, NimB1, NimB2, NimB4, NimB5, NimC2, NimC3, ninaE, Nlg1, Nlg3, Nlg4, Nos, Nost, Nox, Np, Npc1a,
Nrx-1, Ntl, NtR, nwk, ome, Orct, Orct2, Osbp, otk2, out, p120ctn, PDZ-GEF, pHCl-2, Pi3K68D, Pi3K92E, PIP5K59B, Pld, plum, ppk, ppk10, ppk11, ppk12, ppk13, ppk14, ppk15,
ppk16, ppk17, ppk18, ppk20, ppk21, ppk22, ppk23, ppk24, ppk25, ppk26, ppk27, ppk29, ppk3, ppk30, ppk31, ppk5, ppk6, ppk7, ppk8, ppk9, Prip, PsGEF, Pten, pwn, PXo,
Rab3, Rab3-GAP, Rab40, Rab9D, Rab9Db, Rab9E, Rab9Fa, Rab9Fb, RabX2, Rap2l, rdgA, rdo, rdog, Reck, Remo, Reps, Rgk1, Rgk2, Rgk3, Rgl, Rh2, Rh3, Rh4, Rh5, Rh6,
Rh7, RhoBTB, RhoGAP16F, RhoGAP18B, RhoGAP19D, RhoGAP1A, RhoGAP92B, RhoU, Rop, Ror, rpk, rtet, sbm, Schip1, Sec3, Sema1b, Sema2a, Sema2b, Sema5c, Shark, Shc, Sin1, sing, SK, SLC22A,
SMSr, Snap25, Snap29, Sol1, Sos, SP2353, SPoCk, st, stau, stmA, stw, Sur, swi2, Syt1, Syt12, Syt4, Syt7, Sytbeta, Syx17, Tace, Task6, Task7, Teh1, Teh2, Teh3,
Teh4, Tehao, tei, Ten-a, TM4SF, Tmhs, Toll-4, Toll-9, trol, Trpgamma, Trpm, Tsf3, Tsp26A, Tsp29Fa, Tsp29Fb, Tsp2A, Tsp33B, Tsp39D, Tsp42Ea, Tsp42Eb, Tsp42Ec, Tsp42Ed, Tsp42Ee, Tsp42Ef, Tsp42Eg,
Tsp42Ei, Tsp42Ek, Tsp42El, Tsp42En, Tsp42Eo, Tsp42Eq, Tsp42Er, Tsp47F, Tsp5D, Tsp66A, Tsp68C, Tsp74F, Ttc7, unc-13, Vamp7, vari, Vha100-2, Vha100-3, Vha100-4, Vha100-5, w, wit, wrapper, Wsck, wun,
X11Lbeta, Zip42C.1, Zip42C.2, Zip71B, Zip88E, Zip89B, ZnT33D, ZnT35C, ZnT41F

Genes annotated directly: is active in, IBA | located in, IEA (180):
Inx5, Alp12, Drip, Ras64B, Nepl13, gb, Ac78C, Nepl3, osy, mnd, Nep5, CG3662, CG17036, SecCl, Inx6, Alp8, Nepl7, subdued, rut, Or71a, GluRIIC, Alk, mthl13, Nepl19, CG14736,
Alp7, veli, Nep3, kuz, Nepl12, RhoL, 5-HT7, Alp11, Ac3, Kul, CASK, Nepl6, LRR, GluClalpha, ATP8A, 5-HT1A, nAChRbeta2, Lrp4, yl, Or88a, unc-5, Lgr4, Nepl17, GluRIA, Ac13E,
CG14694, CG14644, CG33253, na, hec, nAChRalpha2, Inx7, CG43373, Inx2, CG12290, SLO2, CG33124, Nep6, CNT2, pHCl-1, nAChRalpha4, Fatp1, CG42540, Alp10, Fatp3, Or56a, Flo1, Rac2, Nepl16, Alp6,
CG14362, mthl12, CG31358, CG18635, pod1, veil, CG2187, Ric, Spred, Ddr, CG7720, Ir93a, mthl10, ort, Alp9, CNT1, dnt, Or59c, CG15118, phu, Nepl15, sdt, Ir21a, CG8726, mthl6,
Ae2, Nhe3, rtv, mthl3, Ir75d, Nep7, CG30158, NT5E-2, Tsp86D, CCKLR-17D3, Alp5, SLC5A11, Ir76b, Alp2, mthl7, CG1607, Lgr3, mthl8, CG6927, mAChR-B, CG8500, Nepl14, OtopLb, Iyd, CG6574,
HisCl1, CG10353, nAChRalpha3, Ir64a, CG31262, Past1, Or47b, Tsp3A, CG6739, Nepl4, Tomosyn, Tmc, Alp4, snu, CG31668, Ir25a, Zip48C, AdipoR, Nepl20, nAChRbeta1, Fatp2, mthl11, CapaR, Nep1, Nmdar2,
mthl2, JhI-21, CG10444, Smvt, CG5687, CCHa2-R, CG13579, Nepl8, 5-HT1B, AdoR, Alp1, nAChRalpha1, CG13375, Hyccin, Nepl21, Or65a, Npc1b, Pi4KIIIalpha, Nepl18, RalGPS, mthl9, jp, CG17019, Or67d, Nepl5,
Mec2, frma, sei, salt, mthl4

Genes annotated directly: located in, TAS (8):
dachs, disp, dome, fy, ksr, RhoGEF2, sgg, sli

Genes annotated directly: is active in, IBA | located in, ISS (19):
wwk, Prestin, KaiR1D, CG14857, CG4459, CG17752, CG11155, Tie, CG4462, CG8176, CG11655, Syx4, Tmem63, CG17751, CG4928, kar, Best2, CG9903, CG4465

Genes annotated directly: located in, IEA (203):
Amnionless, AP-2mu, AP-2sigma, bark, capt, Ccm3, Cdep, Cdk5alpha, CG10089, CG10345, CG10602, CG11951, CG1208, CG1213, CG13404, CG13654, CG14605, CG14606, CG15406, CG15408, CG15456, CG1632, CG1806, CG2111, CG2736,
CG31198, CG31233, CG31343, CG31445, CG31741, CG31760, CG32473, CG32750, CG3285, CG33090, CG33281, CG33282, CG3502, CG40006, CG40470, CG42335, CG42342, CG42346, CG42709, CG4313, CG43324, CG45062, CG45063, CG4607, CG4615,
CG46339, CG5849, CG5861, CG6484, CG6665, CG6836, CG6867, CG7227, CG7565, CG7653, CG7766, CG8249, CG8475, CG8641, CG8773, CG8774, CG8837, CG9806, Chs2, comm2, Corin, Cpes, crq, Ctl1, Ctl2,
Cubn, Cubn2, cue, Cyp4g15, dsb, emp, flz, frtz, GABA-B-R3, Gfrl, Ggamma1, Ggamma30A, Glut1, Grl36a, Grl43a, Grl65a, Hem, Hmt-1, ICA69, icln, Ih, Ilk, Ir100a, Ir10a, Ir11a,
Ir20a, Ir31a, Ir40a, Ir41a, Ir47a, Ir48b, Ir48c, Ir51b, Ir52a, Ir52b, Ir52c, Ir52d, Ir54a, Ir56a, Ir56b, Ir56c, Ir56d, Ir60a, Ir60b, Ir60e, Ir62a, Ir67a, Ir67b, Ir67c, Ir68a,
Ir68b, Ir75b, Ir75c, Ir76a, Ir7a, Ir7b, Ir7c, Ir7d, Ir7e, Ir7f, Ir7g, Ir85a, Ir87a, Ir92a, Ir94a, Ir94b, Ir94c, Ir94d, Ir94e, Ir94f, Ir94g, Ir94h, Itgbn, KCNQ, kkv,
lectin-21Ca, LysRS, mars, MFS10, mino, Mipp2, mmd, mthl1, mthl14, mthl5, Nepl11, Nha1, Nha2, ninaD, NKAIN, nrv3, NTPase, Pak, Pal1, par-1, pes, PICK1, pins, pio, Pkd2,
Polr3I, Psa, Rab39, Rab9, raskol, robo2, Rok, santa-maria, scrib, sl, slv, smal, Smn, Snmp2, SP1029, spi, Stacl, stol, superdeath, sut4, Tcs1, Tep2, Toll-6, Tre1, tum,
vanin-like, wkd, wry

Genes annotated directly: located in, ISS (19):
Adi1 CG2964 CG30048 CG3104 CG31431 CG4080 CG42514 CG42637 CG4839 CG7069 Gbeta5 Gprk1 lbk Ostgamma Pdk1 Pkc53E Pkc98E Pkcdelta Shrm

Genes annotated directly: is active in, ISS | located in, IEA (59):
- Gr47a (Gustatory receptor 47a)
- Gr28b (Gustatory receptor 28b)
- Gr22b (Gustatory receptor 22b)
- Gr89a (Gustatory receptor 89a)
- Gr47b (Gustatory receptor 47b)
- Gr59a (Gustatory receptor 59a)
- Gr58c (Gustatory receptor 58c)
- Gr66a (Gustatory receptor 66a)
- Gr9a (Gustatory receptor 9a)
- Gr64a (Gustatory receptor 64a)
- Gr28a (Gustatory receptor 28a)
- Gr58b (Gustatory receptor 58b)
- Gr22e (Gustatory receptor 22e)
- Gr36c (Gustatory receptor 36c)
- Gr93b (Gustatory receptor 93b)
- Gr5a (Gustatory receptor 5a)
- Gr10a (Gustatory receptor 10a)
- Gr77a (Gustatory receptor 77a)
- Gr64b (Gustatory receptor 64b)
- Gr68a (Gustatory receptor 68a)
- Gr32a (Gustatory receptor 32a)
- Gr36b (Gustatory receptor 36b)
- Gr59c (Gustatory receptor 59c)
- Gr85a (Gustatory receptor 85a)
- Gr93c (Gustatory receptor 93c)
- Gr93d (Gustatory receptor 93d)
- Gr33a (Gustatory receptor 33a)
- Gr61a (Gustatory receptor 61a)
- Gr10b (Gustatory receptor 10b)
- Gr97a (Gustatory receptor 97a)
- Gr63a (Gustatory receptor 63a)
- Gr59e (Gustatory receptor 59e)
- Gr59f (Gustatory receptor 59f)
- Gr64c (Gustatory receptor 64c)
- Gr92a (Gustatory receptor 92a)
- Gr36a (Gustatory receptor 36a)
- Gr2a (Gustatory receptor 2a)
- Gr94a (Gustatory receptor 94a)
- Gr64d (Gustatory receptor 64d)
- Gr22a (Gustatory receptor 22a)
- Gr64f (Gustatory receptor 64f)
- Gr22c (Gustatory receptor 22c)
- Gr93a (Gustatory receptor 93a)
- Gr98a (Gustatory receptor 98a)
- Gr98b (Gustatory receptor 98b)
- Gr64e (Gustatory receptor 64e)
- Gr57a (Gustatory receptor 57a)
- Gr22d (Gustatory receptor 22d)
- Gr58a (Gustatory receptor 58a)
- Gr21a (Gustatory receptor 21a)
- Gr8a (Gustatory receptor 8a)
- Gr98d (Gustatory receptor 98d)
- Gr59d (Gustatory receptor 59d)
- Gr39a (Gustatory receptor 39a)
- Gr59b (Gustatory receptor 59b)
- Gr22f (Gustatory receptor 22f)
- Gr39b (Gustatory receptor 39b)
- Gr98c (Gustatory receptor 98c)
- Gr23a (Gustatory receptor 23a)

Genes annotated directly: is active in, IBA | located in, ISS; IEA (17):
JYalpha lili CG10738 OtopLc Best4 Grik ogre mthl15 CG31183 Pzl CG3216 Spec2 Ekar Best3 CG32669 Vinc clumsy

Genes annotated directly: located in, ISS; IEA (15):
- CG10226 (uncharacterized protein)
- CG6293 (uncharacterized protein)
- CG7272 (uncharacterized protein)
- Glut3 (Glucose transporter type 3)
- Mdr50 (Multi drug resistance 50)
- Oatp26F (Organic anion transporting polypeptide 26F)
- Oatp30B (Organic anion transporting polypeptide 30B)
- Oatp33Ea (Organic anion transporting polypeptide 33Ea)
- Oatp33Eb (Organic anion transporting polypeptide 33Eb)
- Oatp58Da (Organic anion transporting polypeptide 58Da)
- Oatp58Dc (Organic anion transporting polypeptide 58Dc)
- Rab26 (Rab26)
- Rab3-GEF (Rab3 GDP-GTP exchange factor)
- Snmp1
- tty (tweety)

Genes annotated directly: is active in, ISS; IBA | located in, IEA (25):
CG6938, Or13a, Or19b, Or1a, Or22c, Or24a, Or30a, Or42a, Or42b, Or45a, Or45b, Or49a, Or63a, Or65b, Or65c, Or67b, Or69a, Or74a, Or83a, Or83c, Or85c, Or85d, Or92a, Or94a, Or98b

Complexes and other annotated entities (4):
- rst cell adhesion complex: located in, IDA PMID:15955848
- kirre cell adhesion complex: located in, IDA PMID:15955848
- Calcium release-activated calcium channel: located in, NAS PMID:16751269
- Dystrophin glycoprotein complex: located in, NAS PMID:19899002

Further genes annotated to more specific terms (222):
a, Abi, Apc, Apc2, aPKC, apn, app, Arl6, ave, baz, BBIP1, BBS4, BBS5, beat-IIb, beat-IV, brp, bves, Ca-alpha1D, Ca-beta, Ca-Ma2d, cac, CAH2, CaMKII, Cen, CG10005,
CG10413, CG10939, CG11029, CG11703, CG12111, CG12773, CG12814, CG13077, CG13078, CG14020, CG14182, CG14499, CG14500, CG14866, CG15020, CG15358, CG15602, CG15818, CG16868, CG17760, CG30054, CG33310, CG4230, CG43055, CG43795,
CG43797, CG45067, CG5250, CG6688, CG7365, CG7763, CG8343, chas, chb, Cht2, cin, cindr, Clic, Cln3, Cln7, cnk, cos, cpa, cv-c, cyr, cyst, dah, Dhit, dia, Dlish,
dpr10, dpr12, dpr15, dpr16, dpr21, dpr4, dpr6, Drep2, dunk, dy, dyl, Exn, exp, Fadd, Fife, Fkbp59, fs(1)M3, fs(1)N, fu, Fuca, galla-1, Galphaf, Gbeta76C, Graf, gukh,
Herc4, Hil, Hip14, Hk, hop, hpo, Hydr2, inaC, inaD, inaE, inaF-B, ItgaPS4, ItgaPS5, Kal1, kibra, kmr, knk, Ktl, ktub, l(2)gd1, LanA, lap, Lar, lectin-21Cb, lectin-22C,
lectin-24A, lectin-24Db, lectin-29Ca, lectin-37Da, lectin-37Db, Lectin-galC1, lft, LIMK1, Lkb1, Lrch, m, Magi, Mdr65, meru, MFS9, mira, Mtp, Neto, ninaC, NKCC, norpA, nSMase, nuf, nw, orb2,
pav, pbl, pen-2, Pis, Pkn, Pli, pot, promL, Prosap, Ptp4E, Rab1, Rab10, Rab27, RacGAP84C, reb, RhoGAP100F, Rim, rols, rtp, rush, sau, scaf, scb, sced, SclA,
scra, Septin1, Sfp24F, Sgt1, Shawl, shrb, side-IV, side-VII, siz, slam, Slik, Slmap, snz, Spt, sstn, Stat92E, stj, stnB, strat, T48, Tbcd, tfc, Tmem214, Tob, Traf6,
trio, tyn, uif, VAChT, Vha13, Vha14-1, Vha16-1, Vha36-1, Vha44, VhaAC39-2, VhaAC45RP, VhaM9.7-b, VhaPPA1-1, VhaSFD, wat, yrt, Zasp52, zip, Zip99C, ZnT86D, zye, Zyx

GO term: plasma membrane
The membrane surrounding a cell that separates the cell from its external environment. It consists of a phospholipid bilayer and associated proteins.
Identifier: GO:0005886
Synonyms: cell membrane; cellular membrane; cytoplasmic membrane; plasmalemma
Parent terms: is a membrane; part of cell periphery
Child terms with annotated genes: phagocytic cup (1); external side of plasma membrane (38); cytoplasmic side of plasma membrane (60); lateral plasma membrane (28); extrinsic component of plasma membrane (44); leading edge membrane (103); growth cone membrane (3); sarcolemma (12); cell body membrane (6); sperm plasma membrane (2); plasma membrane region (461); plasma membrane protein complex (165)
